Organism: Homo sapiens
Source: Enrichr library GO Biological Process 2026
Set type: genes annotated to a Gene Ontology biological process
Resource: http://www.geneontology.org/

Genes (115):
- JADE1 (jade family PHD finger 1)
- OSGIN1 (oxidative stress induced growth inhibitor 1)
- TGFB1 (transforming growth factor beta 1)
- SMAD3 (SMAD family member 3)
- CCN3 (cellular communication network factor 3)
- ENPP1 (ectonucleotide pyrophosphatase/phosphodiesterase 1)
- MT2A (metallothionein 2A)
- CDKN2A (cyclin dependent kinase inhibitor 2A)
- BCL6 (BCL6 transcription repressor)
- HYAL1 (hyaluronidase 1)
- TP53 (tumor protein p53)
- FBP1 (fructose-bisphosphatase 1)
- ZC3H12D (zinc finger CCCH-type containing 12D)
- ACVR1B (activin A receptor type 1B)
- FHL1 (four and a half LIM domains 1)
- CDKN2D (cyclin dependent kinase inhibitor 2D)
- SESN2 (sestrin 2)
- SFRP2 (secreted frizzled related protein 2)
- TCHP (trichoplein keratin filament binding)
- CGRRF1 (cell growth regulator with ring finger domain 1)
- OSGIN2 (oxidative stress induced growth inhibitor family member 2)
- ING1 (inhibitor of growth family member 1)
- HRG (histidine rich glycoprotein)
- RERG (RAS like estrogen regulated growth inhibitor)
- BTG1 (BTG anti-proliferation factor 1)
- DCBLD2 (discoidin, CUB and LCCL domain containing 2)
- ST7L (suppression of tumorigenicity 7 like)
- GDF2 (growth differentiation factor 2)
- MYL2 (myosin light chain 2)
- TMEM196 (transmembrane protein 196)
- SFRP1 (secreted frizzled related protein 1)
- CDKN2AIP (CDKN2A interacting protein)
- FGFR3 (fibroblast growth factor receptor 3)
- ING4 (inhibitor of growth family member 4)
- MT1F (metallothionein 1F)
- SIPA1 (signal-induced proliferation-associated 1)
- IP6K2 (inositol hexakisphosphate kinase 2)
- AGTR2 (angiotensin II receptor type 2)
- TMPRSS4 (transmembrane serine protease 4)
- WFDC1 (WAP four-disulfide core domain 1)
- SMARCA4 (SWI/SNF related BAF chromatin remodeling complex subunit ATPase 4)
- SLIT2 (slit guidance ligand 2)
- MT1A (metallothionein 1A)
- SH3BP4 (SH3 domain binding protein 4)
- BST2 (bone marrow stromal cell antigen 2)
- RACK1 (receptor for activated C kinase 1)
- PHB1 (prohibitin 1)
- TGFB2 (transforming growth factor beta 2)
- PRDM11 (PR/SET domain 11)
- MT1G (metallothionein 1G)
- CDKN2C (cyclin dependent kinase inhibitor 2C)
- MT1H (metallothionein 1H)
- ADAM15 (ADAM metallopeptidase domain 15)
- FRZB (frizzled related protein)
- HYAL2 (hyaluronidase 2)
- SMARCA2 (SWI/SNF related BAF chromatin remodeling complex subunit ATPase 2)
- TSPYL2 (TSPY like 2)
- MT1B (metallothionein 1B)
- PSRC1 (proline and serine rich coiled-coil 1)
- SCGB3A1 (secretoglobin family 3A member 1)
- DCSTAMP (dendrocyte expressed seven transmembrane protein)
- CRLF3 (cytokine receptor like factor 3)
- ALOX15B (arachidonate 15-lipoxygenase type B)
- MINAR1 (membrane integral NOTCH2 associated receptor 1)
- SPHK2 (sphingosine kinase 2)
- HSPA1A (heat shock protein family A (Hsp70) member 1A)
- STK11 (serine/threonine kinase 11)
- BMPR2 (bone morphogenetic protein receptor type 2)
- GNG4 (G protein subunit gamma 4)
- PTPRJ (protein tyrosine phosphatase receptor type J)
- PML (PML nuclear body scaffold)
- ACVRL1 (activin A receptor like type 1)
- NPR1 (natriuretic peptide receptor 1)
- HSPA1B (heat shock protein family A (Hsp70) member 1B)
- INHBA (inhibin subunit beta A)
- SMAD4 (SMAD family member 4)
- WT1 (WT1 transcription factor)
- NME6 (NME/NM23 nucleoside diphosphate kinase 6)
- CCDC85B (coiled-coil domain containing 85B)
- MT1E (metallothionein 1E)
- CYP27B1 (cytochrome P450 family 27 subfamily B member 1)
- SERTAD2 (SERTA domain containing 2)
- EI24 (EI24 autophagy associated transmembrane protein)
- BRCA1 (BRCA1 DNA repair associated)
- ING5 (inhibitor of growth family member 5)
- RBBP7 (RB binding protein 7, chromatin remodeling factor)
- MSX1 (msh homeobox 1)
- DACT3 (dishevelled binding antagonist of beta catenin 3)
- ESR2 (estrogen receptor 2)
- VGLL4 (vestigial like family member 4)
- MT1X (metallothionein 1X)
- CAPRIN2 (caprin family member 2)
- NPPB (natriuretic peptide B)
- SLIT3 (slit guidance ligand 3)
- MT1M (metallothionein 1M)
- NAIF1 (nuclear apoptosis inducing factor 1)
- SERTAD3 (SERTA domain containing 3)
- DDX3X (DEAD-box helicase 3 X-linked)
- SOX17 (SRY-box transcription factor 17)
- GJA1 (gap junction protein alpha 1)
- DCUN1D3 (defective in cullin neddylation 1 domain containing 3)
- PPT1 (palmitoyl-protein thioesterase 1)
- CDKN1B (cyclin dependent kinase inhibitor 1B)
- NDRG3 (NDRG family member 3)
- CDKN1A (cyclin dependent kinase inhibitor 1A)
- RTN4 (reticulon 4)
- RB1 (RB transcriptional corepressor 1)
- PPP1R9B (protein phosphatase 1 regulatory subunit 9B)
- HNF4A (hepatocyte nuclear factor 4 alpha)
- TP53TG5 (TP53 target 5)
- MT3 (metallothionein 3)
- DNAJB2 (DnaJ heat shock protein family (Hsp40) member B2)
- ENO1 (enolase 1)
- BMP10 (bone morphogenetic protein 10)
- CCAR2 (cell cycle and apoptosis regulator 2)

Set: Negative Regulation of Growth (GO:0045926)
